Set: leg disc morphogenesis (GO:0007478)
Species: Drosophila melanogaster
Database: FlyEnrichr library GO Biological Process GeneRIF Predicted zscore
Set type: genes predicted for the term from their co-expression with genes already linked to it

Genes (33):
- mav (maverick)
- wls (wntless)
- Cbp80 (cap binding protein 80)
- pzg (putzig)
- ci (cubitus interruptus)
- CtBP (C-terminal Binding Protein)
- pon (partner of numb)
- fj (four-jointed)
- Chro (Chromator)
- ft (fat)
- Lam (Lamin)
- shg (shotgun)
- 18w (18 wheeler)
- Tollo (tollo)
- jing (jing)
- Inx3 (Innexin 3)
- robo2 (roundabout 2)
- N (Notch)
- fz2 (frizzled 2)
- ihog (interference hedgehog)
- trn (tartan)
- ed (echinoid)
- pod1 (pod1 coronin)
- dlp (dally-like)
- exd (extradenticle)
- sinu (sinuous)
- fz (frizzled)
- Wnt5 (Wnt oncogene analog 5)
- Dlish (Dachs ligand with SH3s)
- wg (wingless)
- bowl (brother of odd with entrails limited)
- Inx2 (Innexin 2)
- ec (echinus)
